Gene set: Variola virus hypothetical protein (gene: D13L)
Species: Homo sapiens
Database: Enrichr library Virus-Host PPI P-HIPSTer 2020
Set type: human proteins that interact, or are predicted to interact, with a virus or viral protein
Resource: http://phipster.org/

Genes (90):
KLHL18, KLHDC3, YWHAH, KLHL9, KLHL21, RABEPK, KBTBD7, KLHDC4, SFN, KLHL38, MEGF8, KEAP1, KLHL29, EVL, KBTBD13, YWHAG, KLHL40, KLHL25, KBTBD6, KLHL22, KLHL30, BAG3, KLHL14, LZTR1, KLHL3,
EP300, FN1, KLHL11, YWHAE, CDK2, KLHL42, KLHL10, CD8A, KBTBD2, HCFC1, KLHL1, FASLG, YWHAZ, KLHL17, MSN, KLHDC2, STAT3, DTX3, KLHL36, FBXO42, KBTBD12, KLHL4, DIAPH1, KLHL5, KLHL6,
KBTBD11, PFAS, GAN, ENC1, KLHL31, STAT1, CCIN, KLHDC10, KLHL24, SRPK2, YWHAQ, EZR, VARS1, KLHDC8A, YWHAB, KLHL12, KLHDC8B, ITGA4, KLHL7, UBC, KLHL13, SRC, KLHL2, GRB2, ATRN,
KBTBD8, KLHDC1, KLHL35, KLHL8, IVNS1ABP, KLHL33, KLHL27, KLHL26, HCFC2, KLHL15, KLHL41, KLHL20, KBTBD3, MKLN1, KLHL32
